Organism: Homo sapiens
Source: Harmonizome dataset GeneSigDB Published Gene Signatures
Set type: PubMedID
Association: gene-PubMedID associations by PubMedID of publication reporting gene signature
Measurement: association by data aggregation

Genes (41):
RNF44, SIRT3, HS3ST2, HOXB13, TUB, CYP2J2, PHLDA1, RBM38, ARHGEF5, HBS1L, PSEN1, RPL6, PGM1, YLPM1, CES2, PRPF3, TTC7A, LGALS8, CA1, CST3, CHD3, VCAN, SQSTM1, VILL, MYH11,
ARLN, UBE2C, MICOS10, ATP5PO, UBB, ZNF34, AREL1, EIF5, TNFSF13, SMO, EIF4G1, NUP54, GPT, CYP20A1, MAP2K1, PTPRU

Gene list: 12917207-TableS5
Study: PMID:12917207
Link: http://genesigdb.org/genesigdb/signaturedetail.jsp?signatureId=12917207-TableS5
